Kinase: MERTK (MER proto-oncogene, tyrosine kinase)
Species: Homo sapiens
Database: KEA3, prePPI library
Content: binding partners predicted by PrePPI

Interacting proteins (271):
ABCA1, ABL1, ABL2, ACVR1, ADRB2, AKT1, ALK, APP, ARAF, ARRB1, ARRB2, ATM, AURKA, AXL, BCL2L1, BEST1, BLK, BMP2K, BMPR2, BMX, BRAF, BTK, C3, CALR, CAMK1,
CAMK2A, CASP3, CCND3, CD2AP, CD8A, CD93, CDK2, CDK4, CDK5, CDK9, CLEC7A, CNGB3, COLEC12, COPB1, CSF1R, CSK, CSNK1A1, CSNK1E, CSNK2A1, CTNNB1, DAB2, DAPK1, DDX3X, DHH, DOCK1,
EGFR, EIF2AK2, EIF2AK3, ELMO2, EP300, EPHA1, EPHA10, EPHA2, EPHA4, EPHA8, EPHB1, EPHB2, EPHB3, EPHB4, ERBB2, ERBB3, ERBB4, FCGR1A, FER, FES, FGF11, FGFR1, FGFR2, FGFR3, FGFR4,
FGR, FLT1, FN1, FNBP1, FRK, FYN, GAB2, GAS6, GLRA1, GRAP, GRB2, GRK1, GRK2, GRK4, GRK5, GRK7, GSK3B, GUCY2D, GUCY2F, GULP1, HCK, HMCN1, HSP90AA1, HSP90AB1, ICAM5,
IGF1R, IHH, IKBKB, IKBKG, IL6ST, ILK, INPPL1, INSR, INSRR, IRAK1, IRAK3, IRS2, ITGA2, ITGA4, ITGAV, ITGB5, ITK, ITSN1, JAK1, JAK2, JAK3, KDM6B, KDR, KIT, KSR1,
KSR2, LATS2, LCK, LIMK1, LMNA, LMO4, LMTK1, LMTK2, LRP1, LRRK1, LRRK2, LTK, LYN, MAP2K4, MAP3K1, MAP3K10, MAP3K11, MAP3K2, MAP3K20, MAP3K3, MAP3K4, MAP3K5, MAP3K7, MAP3K8, MAPK1,
MAPK14, MAPK3, MAPK8, MATK, MDM2, MERTK, MET, MKNK1, MOS, MST1R, MUSK, MYLK, MYO3A, MYO3B, MYO7A, NEDD4L, NEK1, NEK6, NEK9, NID1, NPHS1, NR1H3, NTRK1, NUAK1, PACSIN1,
PACSIN2, PAK1, PAK2, PDGFRA, PDGFRB, PDPK1, PECAM1, PHKG2, PIK3R1, PKM, PLS3, PRKAA1, PRKACA, PRKACB, PRKCA, PRKCB, PRKCD, PRKCE, PRKCI, PRKCQ, PTEN, PTK2, PTK2B, PTK6, PTPN11,
RABEP1, RAF1, RARA, RAX, RAX2, RET, RIN1, RIN2, RIPK1, RIPK2, ROR2, ROS1, RPS6KA1, RPS6KA3, RPS6KA4, RPS6KB1, RYK, S100A9, SFN, SGK1, SH3BP4, SH3KBP1, SHE, SHH, SLA,
SMAD3, SNCA, SOCS3, SORBS1, SPACA3, SQSTM1, SRC, SRMS, SRPK2, STAT1, STAT3, STK11, STK24, STK26, STK35, STKLD1, SYK, TEC, TEK, TESK2, TGFBR1, TGFBR2, TGM2, THBS1, TIE1,
TNK1, TNK2, TP53, TRIB3, TRIM28, TTN, TXK, TYK2, TYRO3, UBE3A, UNC13D, USH1G, VAV1, VAV3, YES1, YWHAB, YWHAE, YWHAG, YWHAH, YWHAZ, ZAP70
